Theca externa, Ovary
Homo sapiens, singleCellBase

Papers: Comparison of Human Antral Follicles of Xenograft versus Ovarian Origin Reveals Disparate Molecular Signatures
Tissue: Ovary

Markers, PMID 32783948 (3):
DCN, LUM, STAR
